HSF1 (heat shock transcription factor 1)
Homo sapiens, ChEA3 tissue library, colon

Content: genes co-expressed with the factor in samples of this tissue

Co-expressed genes (300):
FBRSL1 CPSF1 ACD ZDHHC8 FAAP100 HGS PUF60 PIDD1 EMD ANAPC2 FZR1 RHPN1 PTOV1 NUBP2 SCRIB POLRMT SETD1A BOP1 ATXN2L XAB2 ATP13A1 GPAA1 SSBP4 OGFR ERF
SYMPK LTBP3 EXOSC4 ANO8 TAF1C KLF16 KLC2 TCF25 NELFA SLC52A2 SLC4A2 HMG20B GPS1 ARHGAP39 TRMT1 DPP7 LRRC14 VARS1 CHERP ISYNA1 MEN1 DCAF15 SF1 BAG6 RPL8
SCYL1 KLHL17 ARHGDIA SARS2 STRN4 ARHGEF19 INTS11 BRAT1 MLF2 FARSA FBXL6 GRINA MAP2K7 REXO1 MAP1S NDOR1 SNAPC4 FPGS ADGRB1 RECQL4 KIFC2 INPP5E ASIC3 UCKL1 U2AF2
C1orf159 ATAD3B CNOT3 ZNF865 NACC1 SF3A2 TRAF7 MRPL38 PCNX3 PNKP NOC4L CDC42EP1 RELA FLYWCH1 CTU2 KCNH3 SSNA1 GIT1 SIN3B RPS6KA4 TBC1D10B TAF6L CLPP EEF1D ZNF598
MIB2 TLX3 PKN3 GAA RFNG DUS1L CPNE7 RNF31 ATAD3A INTS1 ARMC5 MTA1 PTDSS2 TMEM259 TRIM28 RNPS1 PRRC2A CCDC124 CSAG2 TBL3 NKX2-8 PABPC4 UCN BCKDK RAVER1
CRTC1 RNH1 MAF1 PTGES2 PRR12 DVL1 CCDC85B WIZ PELP1 LRSAM1 NCLN CTU1 SART1 PPP1R14B SF3A1 SPOUT1 HES4 RING1 CSNK1G2 NELFB SLC22A31 PKMYT1 DEXI SGSM2 PPP6R1
GAS2L1 ZNF428 IER5L TOP3B STK25 CDT1 ATXN7L2 AHDC1 TONSL SLC2A4RG GTF2H4 TNPO2 ZC3H3 RNF208 SF3B4 MROH6 MLLT1 RTN4RL2 DXO GRIN2D INTS5 EMC8 MVB12A MFSD12 NSUN5
ABCA2 ZNF579 SLC25A22 LAGE3 SHISA8 SGTA HDAC10 PTBP1 FBRS PTH2 AKAP8L STX10 TNFRSF18 FBXL16 MYPOP PYCR2 SNRNP70 TSEN34 PNPLA6 SHARPIN TPRA1 GTPBP3 UBE2S DHX30 MLST8
IRX4 FBXL19 GPX1 LDB1 TACC3 PANK4 CTXN1 ADGRL1 CTDNEP1 EHMT2 DEF8 PRAME BANF1 EIF3G ICAM5 LZTS2 POLD1 AMH NAPRT CPLX1 GPAT2 CCDC137 PRR14 HCFC1 AURKAIP1
CIZ1 NCAPH2 PPP5C CDC37 SCAMP4 FHOD1 NAA10 DDX39A ATG4B TBCD CSAG3 FSCN1 LRFN1 CSNK1D TSEN54 PIEZO1 GSK3A TCF3 SMARCB1 FAU CLCN7 PRKCSH LARGE2 PERM1 SMPD4
CHTF18 JMJD8 SPDYC OGFOD3 CARM1 CLUH ATP5F1D CDC34 MYBBP1A MAPK12 B4GALT2 PLEKHN1 SPINDOC POMGNT2 METRN PTPA GADD45GIP1 RPL18A CILP2 BAHCC1 ACOT7 MTX1 EDC4 DBNDD1 RNF126
SOX12 TAF6 RANGAP1 TMED1 NAT14 ZFTRAF1 LAMA5 DNAAF3 TEDC1 PRRT4 KREMEN2 USP11 P2RY11 DPH7 LRFN4 NPW GDI1 EML3 GAL MOGS TMEM132A CIC GABRD PRKACA RRP9
